Organism: Homo sapiens
Source: Enrichr library Rummagene transcription factors
Set type: gene sets mined from supplementary tables of open-access papers
Resource: https://rummagene.com/

Genes (23):
NUPR1 OLFM1 OLFML2A OSBPL5 PALM2AKAP2 PAX6 PCK2 PDE2A PDE9A PDGFC PELI2 PGM2L1 PIEZO2 PIP5K1B PITPNC1 PKP2 PLA2R1 PLAAT3 PLAC8 PLCE1 PLCG2 PLIN2 TINCR

Gene set: PMC3851178-pone.0080597.s009.pdf-14-NFATC4 NFATC4
Study: PMC3851178
